# renal carcinoma

Organism: Homo sapiens
Source: GenCC gene-disease validity submissions

Genes (1):
- FLCN (folliculin): strong (autosomal dominant, Genomics England PanelApp)

Identifier: MONDO:0005206
